GO term: negative regulation of type I interferon-mediated signaling pathway
Species: Gallus gallus
Database: Gene Ontology annotations
Description: Any process that decreases the rate, frequency or extent of a type I interferon-mediated signaling pathway.
Identifier: GO:0060339
Synonyms: negative regulation of type I interferon-mediated signalling pathway
Parent terms: is a negative regulation of cytokine-mediated signaling pathway; is a negative regulation of innate immune response; is a regulation of type I interferon-mediated signaling pathway
Regulates: negatively regulates type I interferon-mediated signaling pathway
Aspect: biological process
Evidence codes: IBA biological aspect of ancestor; IEA electronic annotation; ISS sequence or structural similarity

Genes annotated directly (2):
- NLRC5 (NLR family CARD domain containing 5): involved in, IBA; IEA
- SAMHD1 (SAM and HD domain containing deoxynucleoside triphosphate triphosphohydrolase 1): involved in, ISS

Genes annotated directly: involved in, IEA (11):
CACTIN, YTHDF3, MUL1, CNOT7, GIGYF2, METTL3, STAT2, TTLL12, EIF4E2, YTHDF2, PTPN2
